# RFX2 (regulatory factor X2)

Organism: Homo sapiens
Source: ChEA3 tissue library, lymphatic
Content: genes co-expressed with the factor in samples of this tissue

Co-expressed genes (300):
FBLN1, CHRDL1, HSPB7, FHL1, ALKAL2, CYP4B1, MEDAG, PDZRN3, VIT, TMEM132C, TNNT3, PODN, AOC3, CIDEA, C1QTNF1, SLC2A4, DPT, GSN, GDF10, PCOLCE2, PLIN1, RNF122, EMP1, GSTM5, TIMP4,
RGMA, CRLF1, CRYAB, CSDC2, SOD3, XG, MT1A, SCARA5, HAS2, MYOZ1, RCAN2, TNMD, BOC, ADAM33, EBF2, PPP1R1A, OSR1, PI16, HIGD1AP11, RADIL, CFD, SORBS1, SLIT3, ROBO3, FAM180B,
CCDC3, MT1M, CPXM2, THRSP, MYL6, CALB2, LEP, ABCA8, LGI4, AL513122.2, CCN3, AQP7, COX7A1, ITIH5, FAM149A, TRARG1, C11orf96, LEFTY2, HAS1, THBS4, MYOC, RGS11, ECM2, ADAMTS4, CRISPLD2,
PENK, ADAMTS1, TBX15, AC108448.2, MGP, MATN2, CCN5, ITGA7, ECRG4, ARHGAP10, SMIM3, CAP2, ATP1A2, PLAC9, MFAP5, NR4A1, IRAG1, ID4, GEM, ANO1, WFDC1, CYBRD1, TRIP10, DES, CC2D2A,
ELN, CDKN1A, DCN, SFRP1, NR4A3, TNXB, CRY1, PAMR1, SCRG1, TOR1AIP1, RP11-481H12.1, DNAJB5, LMX1A, DOC2B, HEPN1, THBD, CCN1, OMD, FRY, AVPR1A, MYC, CILP, FBLN2, HBEGF, OGN,
MFAP4, MBIP, ITPKC, NFIL3, SOCS3, INMT, HEPH, RP11-309L24.6, SLC19A2, CIDEC, RP11-169K16.8, C1orf54, LGALS12, METTL24, PHYHIP, HLF, SMOC2, ADCY5, SNCG, C1QTNF7, LDOC1, SPEG, FMO2, PLIN4, LPL,
SPRY1, SYNDIG1, CXCL14, RRAD, CALCOCO2, TMEM70, FSTL3, MMP23A, FAM229B, NEXN, CASQ2, PRRT2, LGI3, COMP, NTRK3, INPP1, IL6, FGF7, SCMH1, GASK1A, FAM13C, PLAAT5, LHFPL6, PLN, MICOS10P3,
NPR1, KLF4, SGCA, GALNT16, HSPB3, TPSAB1, ARHGEF25, SSH1, KCNMB1, IGFBP6, RP11-34P1.2, TRIB1, CCDC80, WNT11, FXYD1, MYOCD, MYLK, PALM, C16orf89, AC018738.2, SLC1A7, DBNDD2, RCAN1, ABCA9, PALM2AKAP2,
FAM180A, IRX6, APCDD1, TMEM47, PTGIS, CNN1, BICC1, DOK5, C1QTNF2, SPSB1, CKMT2, CYB5D1, MAOB, DTNA, TRDN, GLT8D2, DNAJC18, HSPB8, MAT2A, HRCT1, SELENOS, PCDHB4, RP11-339A7.1, PLPP3, SERTAD1,
ZFYVE21, PRELP, DEPP1, AQP1, SCN4B, CDK15, CBLN4, TMEM43, RASL12, ANGPTL1, RPL3P2, PPRC1, SBSPON, LIPE, DYNC1I1, CHSY1, SELP, PDLIM3, DSTN, SLC25A12, FKBP7, CTSF, AL513122.1, LMOD1, PHLDB1,
ADIRF, TSPAN2, HSPB2, CSRNP1, RXRG, EIF1, LNP1, SLC19A3, OSR2, RP1-130H16.18, SEMA3B, CPE, RPGR, HTR2A, SGCG, MAP3K6, MT1B, FILIP1, KLF11, CALCOCO1, PER3, SPARCL1, E2F6, PPP1R14A, SOCS2,
ADGRL3, NXPH3, PDK2, TGFB3, ACTA2, AEBP1, TPM2, RPL5P1, PRKN, HSPB2-C11orf52, ATP6AP2, ZBTB47, TENT5B, ACTC1, FAIM2, TRAF3IP2, ACKR3, STEAP4, ZFP36, PKD2, ZNF34, KCNQ4, TRIM54, TPPP3, KLHL30
